Regulator (lncRNA or gene): CASC15 (cancer susceptibility 15)
Species: Homo sapiens
Database: LncTarD

Positively regulated targets (11):
- BCL2 (BCL2 apoptosis regulator): Melanoma, cell proliferation(+);cell migration(+);cell invasion(+);wnt/beta-catenin signaling pathway(+); PMID 31838468
- CDH2 (cadherin 2): Hepatocellular carcinoma, epithelial to mesenchymal transition(+); PMID 31401158
- CTNNB1 (catenin beta 1): Melanoma, cell proliferation(+);cell migration(+);cell invasion(+);wnt/beta-catenin signaling pathway(+); PMID 31838468
- KLF5 (KLF transcription factor 5): Breast cancer, ceRNA(miR-153-3p), cell proliferation(+);cell invasion(+);cell growth(+); Breast cancer, ceRNA(miR-153-3p), tumorigenesis(+);cancer progression(+); PMID 30389133
- KLK12 (kallikrein related peptidase 12): Lung cancer, ceRNA(miR-766-5p), cell proliferation(+);cell invasion(+); PMID 31378128
- LGR5 (leucine rich repeat containing G protein-coupled receptor 5): Colon cancer, ceRNA(miR-4310), WNT/beta-catenin signaling pathway(+);cell proliferation(+);cell migration(+); PMID 29956772
- SOX4 (SRY-box transcription factor 4): Acute myeloid leukemia, transcriptional regulation, cell survival(+);cell proliferation(-); Hepatocellular carcinoma, cancer progression(+); PMID 28724437, 31401158
- TLR4 (toll like receptor 4): Cardiac hypertrophy, ceRNA(miR-432-5p), cardiac hypertrophy(+); PMID 29966657
- TWIST1 (twist family bHLH transcription factor 1): Hepatocellular carcinoma, ceRNA(miR-33a-5p), epithelial to mesenchymal transition(+);cell proliferation(+);apoptosis process(-);cell migration(+);cell invasion(+); PMID 31401158
- VCAN (versican): Hepatocellular carcinoma, cancer progression(+); PMID 31401158
- WNT7A (Wnt family member 7A): Papillary thyroid carcinoma, ceRNA(miR-7151-5p), cell proliferation(+);WNT/beta-catenin signaling pathway(+); PMID 34325316

Negatively regulated targets (8):
- miR-124: Tongue squamous cell carcinoma, cell migration(+);cell invasion(+); PMID 31665008
- BAX (BCL2 associated X, apoptosis regulator): Melanoma, cell proliferation(+);cell migration(+);cell invasion(+);wnt/beta-catenin signaling pathway(+); PMID 31838468
- CDH1 (cadherin 1): Hepatocellular carcinoma, epithelial to mesenchymal transition(+); PMID 31401158
- miR-101-3p: Nasopharynx carcinoma, sponge, cell growth(+);cell migration(+); PMID 31696476
- miR-144-3p: Neonatal sepsis, sponge, inflammatory response(+); PMID 34870560
- miR-130b-3p: Urinary bladder cancer, sponge, cell migration(+);cell invasion(+); Non-small cell lung cancer, sponge, cell proliferation(+);cell migration(+); PMID 31799648, 31599419
- MIR34C (microRNA 34c): Diabetes mellitus, sponge, apoptosis process(+); PMID 32053576
- miR-33a-5p: Tongue squamous cell carcinoma, cell proliferation(+);cell cycle(+);cell migration(+); PMID 29804249
